# spermatogenic failure 54

Organism: Mus musculus
Source: Alliance of Genome Resources disease annotations
Evidence codes: IEA electronic annotation

A spermatogenic failure characterized by male infertility due to oligoteratoasthenozoospermia, with markedly reduced sperm counts and severely reduced or absent sperm motility that has material basis in homozygous or compound heterozygous mutation in the CATIP gene on chromosome 2q35.

Associated genes (1):
- Catip (ciliogenesis associated TTC17 interacting protein): implicated via orthology, IEA based on CATIP (Hsa)

Identifier: DOID:0112335
Synonyms: SPGF54
Parent terms: is a autosomal recessive disease; is a spermatogenic failure
